Organism: Mus musculus
Source: Mouse Genome Informatics, Mammalian Phenotype annotations of single-gene genotypes

Genes whose perturbation gives this phenotype (15):
- Abcb11 (ATP-binding cassette, sub-family B member 11): Abcb11<tm1Wng>/Abcb11<tm1Wng> PMID:11172067
- Abcc3 (ATP-binding cassette, sub-family C member 3): Abcc3<tm1Kruh>/Abcc3<tm1Kruh> PMID:15814571
- Atp8b1 (ATPase, class I, type 8B, member 1): Atp8b1<tm1Nbf>/Atp8b1<tm1Nbf> PMID:14976163
- Cd4 (CD4 antigen): Cd4<tm1Mak>/Cd4<tm1Mak> PMID:17202343
- Cyp7a1 (cytochrome P450, family 7, subfamily a, polypeptide 1): Cyp7a1<tm1Rus>/Cyp7a1<tm1Rus> PMID:8663430
- Cyp8b1 (cytochrome P450, family 8, subfamily b, polypeptide 1): Cyp8b1<tm1Rus>/Cyp8b1<tm1Rus> PMID:12393855
- Hsd17b4 (hydroxysteroid (17-beta) dehydrogenase 4): Hsd17b4<tm1Baes>/Hsd17b4<tm1Baes> PMID:15769750
- Nr0b2 (nuclear receptor subfamily 0, group B, member 2): Nr0b2<tm1Ddm>/Nr0b2<tm1Ddm> PMID:12062085; Nr0b2<tm1Rus>/Nr0b2<tm1Rus> PMID:12062084
- Nr1h4 (nuclear receptor subfamily 1, group H, member 4): Nr1h4<tm1Gonz>/Nr1h4<tm1Gonz> PMID:11030617
- Nr5a2 (nuclear receptor subfamily 5, group A, member 2): Nr5a2<tm1Bel>/Nr5a2<+> PMID:14766742
- Pctp (phosphatidylcholine transfer protein): Pctp<tm1Bor>/Pctp<tm1Bor> PMID:15576839
- Scp2 (sterol carrier protein 2, liver): Scp2<tm1Usee>/Scp2<tm1Usee> PMID:11673458
- Slc10a2 (solute carrier family 10, member 2): Slc10a2<tm1Pda>/Slc10a2<tm1Pda> PMID:12819193
- Slc51a (solute carrier family 51, alpha subunit): Slc51a<tm1Pda>/Slc51a<tm1Pda> PMID:18292224
- Tlr4 (toll-like receptor 4): Tlr4<tm1.1Djh>/Tlr4<tm1.1Djh> PMID:22796522

Further genes annotated to more specific terms (20):
Abcb4, Arv1, Cyp27a1, Cyp2c70, Fabp6, Gcgr, Gramd1c, Ift88, Kmt2d, Mboat4, Mir122, Mirc13, Pcsk9, Pon3, Sik3, Slc10a1, Slc13a1, Slco3a1, Sox17, Stard10

Phenotype: abnormal bile salt level
anomalous concentration of the steroid salts derived from cholesterol in the liver, produced as bile acids and secreted in the biliary system as bile salts; these play an important role in the digestion and absorption of fats
Identifier: MP:0004774
Synonyms: abnormal bile amount
Parent terms: is a abnormal lipid level; is a abnormal bile salt homeostasis
Child terms with annotated genes: increased bile salt level (22); decreased bile salt level (5); abnormal feces bile salt level (4)
